# ZM447439

Organism: Homo sapiens
Source: Harmonizome dataset DGIdb Drug Targets 2026
Set type: drug
Association: protein-drug associations by data aggregation and curation
Measurement: association by data aggregation

Genes (17):
- TNK2 (tyrosine kinase non receptor 2)
- TYRO3 (TYRO3 protein tyrosine kinase)
- LTK (leukocyte receptor tyrosine kinase)
- MAP4K5 (mitogen-activated protein kinase kinase kinase kinase 5)
- FYN (FYN proto-oncogene, Src family tyrosine kinase)
- AURKA (aurora kinase A)
- AURKB (aurora kinase B)
- MAP2K2 (mitogen-activated protein kinase kinase 2)
- ROCK2 (Rho associated coiled-coil containing protein kinase 2)
- NTRK2 (neurotrophic receptor tyrosine kinase 2)
- LCK (LCK proto-oncogene, Src family tyrosine kinase)
- MAP2K1 (mitogen-activated protein kinase kinase 1)
- PDGFRA (platelet derived growth factor receptor alpha)
- BTK (Bruton tyrosine kinase)
- RET (ret proto-oncogene)
- MET (MET proto-oncogene, receptor tyrosine kinase)
- KDR (kinase insert domain receptor)

Link: https://dgidb.org/results?searchType=drug&searchTerms=ZM447439
